Organism: Mus musculus
Source: Gene Ontology annotations
Aspect: molecular function
Evidence codes: EXP inferred from experiment; IBA biological aspect of ancestor; IDA direct assay; IEA electronic annotation; IMP mutant phenotype; ISO sequence orthology; ISS sequence or structural similarity

Genes annotated directly (7):
- Plpp1: enables, IDA PMID:10359651; EXP PMID:17379599; ISO; IEA
- Plpp2: enables, ISS; IEA; ISO
- Plpp3: enables, IMP (occurs in Bergmann glial cell; occurs in cerebellum) PMID:21319224; ISS; IBA; IEA; 1 more
- Plpp6: enables, IBA; IEA; ISO
- Plpp7: enables, IBA
- Sgpp1: enables, IDA PMID:10859351; IDA PMID:11756451; IDA PMID:12235122; IBA; 2 more
- Sgpp2: enables, IMP PMID:27059959; IBA; IEA; ISO

GO term: sphingosine-1-phosphate phosphatase activity
Catalysis of the reaction: sphingosine 1-phosphate + H2O = sphingosine + phosphate.
Identifier: GO:0042392
Synonyms: sphingosine-1-phosphate phosphohydrolase activity; SPP phosphatase activity; SPPase activity
Parent terms: is a lipid phosphatase activity
